glial cell development
Canis lupus familiaris, Gene Ontology annotations

The process aimed at the progression of a glial cell over time, from initial commitment of the cell to a specific fate, to the fully functional differentiated cell.

Identifier: GO:0021782
Parent terms: is a cell development; part of glial cell differentiation
Child terms with annotated genes: astrocyte development (7); oligodendrocyte development (17); microglia development (1); Schwann cell development (15); establishment of glial blood-brain barrier (1); glial cell projection elongation (1)
Aspect: biological process
Evidence codes: IEA electronic annotation

Genes annotated directly (2):
- SOX4 (SRY-box transcription factor 4): involved in, IEA
- SOX11 (SRY-box transcription factor 11): involved in, IEA

Further genes annotated to more specific terms (41):
- ADGRG6 (adhesion G protein-coupled receptor G6)
- B4GALT5 (beta-1,4-galactosyltransferase 5)
- C1QA (complement C1q A chain)
- C5AR1 (complement C5a receptor 1)
- CADM4 (cell adhesion molecule 4)
- CLU (clusterin)
- CSPG5 (chondroitin sulfate proteoglycan 5)
- DAG1 (dystroglycan 1)
- EIF2B1 (eukaryotic translation initiation factor 2B subunit alpha)
- EIF2B2 (eukaryotic translation initiation factor 2B subunit beta)
- EIF2B5 (eukaryotic translation initiation factor 2B subunit epsilon)
- ERBB3 (erb-b2 receptor tyrosine kinase 3)
- FA2H (fatty acid 2-hydroxylase)
- GPM6B (glycoprotein M6B)
- HRAS (HRas proto-oncogene, GTPase)
- IFNG (interferon gamma)
- LGI4 (leucine rich repeat LGI family member 4)
- MAP2K1 (mitogen-activated protein kinase kinase 1)
- MAPK1 (mitogen-activated protein kinase 1)
- MIOS (meiosis regulator for oocyte development)
- MXRA8 (matrix remodeling associated 8)
- MYOC (myocilin)
- MYRF (myelin regulatory factor)
- NDRG1 (N-myc downstream regulated 1)
- NRROS (negative regulator of reactive oxygen species)
- OLIG1 (oligodendrocyte transcription factor 1)
- PALS1 (protein associated with LIN7 1, MAGUK p55 family member)
- PI4KA (phosphatidylinositol 4-kinase alpha)
- PLEC (plectin)
- PLP1 (proteolipid protein 1)
- PRDM8 (PR/SET domain 8)
- PRX (periaxin)
- PSEN1 (presenilin 1)
- RAF1 (Raf-1 proto-oncogene, serine/threonine kinase)
- S100A9 (S100 calcium binding protein A9)
- SOS1 (SOS Ras/Rac guanine nucleotide exchange factor 1)
- SOX10 (SRY-box transcription factor 10)
- TENM4 (teneurin transmembrane protein 4)
- TGFB1 (transforming growth factor beta 1)
- ZFP91 (ZFP91 zinc finger protein, atypical E3 ubiquitin ligase)
- ZNF488 (zinc finger protein 488)
